Therapeutic Target Database, successful target

Drugs by highest clinical status
Approved: Lmw heparin (modulator); DU-176b (modulator); Apixaban (inhibitor); BETRIXABAN (modulator); Rivaroxaban (modulator); Nadroparin calcium (modulator); Fondaparinux sodium (inhibitor); Danaparoid (inhibitor); Coagulation Factor IX (activator); Certoparin sodium (modulator); Emicizumab (modulator)
BLA submitted: Human coagulation factor X (modulator)
Phase 3: PRT4445 (modulator); SSR-126517E (inhibitor); Mim8; MELAGATRAN (inhibitor)
Phase 2/3: SR-123781A (modulator)
Phase 2: Antistasin (inhibitor); LY-517717 (inhibitor); GW-813893 (inhibitor); EP-217609 (modulator)
Phase 1: GCC-4401 (inhibitor); BI-11634 (inhibitor); R-1663 (inhibitor); BIBT986 (inhibitor); SSR-128428 (modulator); EP-42675 (modulator); RG6512
Discontinued in Phase 3: Darexaban maleate (inhibitor); Idraparinux (inhibitor); Otamixaban (inhibitor); Valspodar (inhibitor)
Discontinued in Phase 2a: Octopamine (inhibitor)
Discontinued in Phase 2: TAK-442 (inhibitor); DX-9065a (inhibitor); PD-348292 (inhibitor); DX-9065 (inhibitor); R-68151 (inhibitor)
Discontinued in Phase 1: EMD-503982 (inhibitor); DPC 423 (inhibitor); YM-75466 (inhibitor); AVE-3247 (inhibitor); JTV-803 (inhibitor); ZD-4927 (inhibitor)
Preclinical: CS-3030 (inhibitor); Trimidox (inhibitor)
Terminated: YM60828 (inhibitor); Hirufaxin (inhibitor); Draculin (modulator)
Investigative: SF303 (inhibitor); ZK-813039 (modulator); SN429 (inhibitor); SK554 (inhibitor); SC-83157 (inhibitor); BMS-269223 (inhibitor); YM-96765 (inhibitor); Recombinant Factor X (modulator); Lefaxin (inhibitor); DT-831j (antagonist); Molecule 11 (inhibitor); PhSO2-Gly-(Me-Gly)-Arg-(2-thiazole) (inhibitor); M55113 (inhibitor); Recombinant coagulation factors (modulator); EP-37 (antagonist); GC-2107 (inhibitor); CI-1031 (modulator); PRT-064445 (inhibitor); Beta-Hydroxy Aspartic Acid (inhibitor); SK549 (inhibitor); SK509 (inhibitor); 5-desgalloylstachyurin (inhibitor); Tellimagrandin II (inhibitor); CASUARIIN (inhibitor); BMS-740808 (inhibitor); 3-chlorophenyl 2-oxo-2H-chromene-3-carboxylate (inhibitor); ZK-810388 (inhibitor); ZK-814048 (inhibitor); Gamma-Carboxy-Glutamic Acid (inhibitor); BMS-344577 (inhibitor); Pedunculagin (inhibitor); 1,2,3,4,6-penta-O-galloyl-beta-D-glucose (inhibitor); 4-(4-Benzyloxy-3-methoxy-benzylamino)-benzamidine (inhibitor); D-Pro-Phe-Arg chloromethyl ketone (inhibitor); RAZAXABAN (inhibitor)

Function: Factor Xa is avitamin K-dependent glycoprotein that converts prothrombin to thrombin in the presence of factor Va, calcium and phospholipid during blood clotting.
EC number: EC 3.4.21.6
Class: Peptidase
Synonyms: Fxa; Factor Xa; F10; Activated coagulation factor X
Gene: F10
Target: Coagulation factor Xa (F10)
